Gene set: positive regulation of nuclear-transcribed mrna catabolic process, deadenylation-dependent decay
Species: Homo sapiens
Database: Harmonizome dataset GO Biological Process Annotations
Description: Any process that activates or increases the frequency, rate or extent of nuclear-transcribed mRNA catabolic process, deadenylation-dependent decay. (Gene Ontology, GO_1900153)
Link: http://amigo.geneontology.org/amigo/term/GO:1900153
Set type: biological process
Association: gene-biological process associations from curated gene annotations
Measurement: association by literature curation

Genes (15):
- AGO2 (argonaute RISC catalytic component 2)
- BTG2 (BTG anti-proliferation factor 2)
- CNOT1 (CCR4-NOT transcription complex subunit 1)
- CNOT7 (CCR4-NOT transcription complex subunit 7)
- CPEB3 (cytoplasmic polyadenylation element binding protein 3)
- NANOS1 (nanos C2HC-type zinc finger 1)
- NANOS2 (nanos C2HC-type zinc finger 2)
- NANOS3 (nanos C2HC-type zinc finger 3)
- PABPC1 (poly(A) binding protein cytoplasmic 1)
- POLR2G (RNA polymerase II subunit G)
- TNRC6B (trinucleotide repeat containing adaptor 6B)
- TNRC6C (trinucleotide repeat containing adaptor 6C)
- TOB1 (transducer of ERBB2, 1)
- ZFP36 (ZFP36 zinc finger CCCH-type)
- ZFP36L2 (ZFP36 like 2 zinc finger CCCH-type)
